Organism: Homo sapiens
Source: DisGeNET, all sources
Class: Disease or Syndrome

Score below 0.1, mostly text-mined (9):
DPYD, IL6, IMPA1, LBR, TP53, BRAP, NOL3, ATP6AP2, SMUG1

Disease: Bone marrow depression
UMLS: C0151773
